# NAD de novo biosynthesis

Organism: Homo sapiens
Source: HumanCyc, ConsensusPathDB

Genes (12):
NMNAT2, NADSYN1, QPRT, KMO, AFMID, IDO2, HAAO, NMNAT1, IDO1, NMNAT3, TDO2, KYNU
